# PRLR

Organism: Homo sapiens
Source: Harmonizome dataset Pathway Commons Protein-Protein Interactions
Set type: interacting protein
Association: protein-protein associations from low-throughput or high-throughput protein-protein interaction data
Measurement: association by data aggregation

prolactin receptor. This gene encodes a receptor for the anterior pituitary hormone, prolactin, and belongs to the type I cytokine receptor family. Prolactin-dependent signaling occurs as the result of ligand-induced dimerization of the prolactin receptor. Several alternatively spliced transcript variants encoding different membrane-bound and soluble isoforms have been described for this gene, which may function to modulate the endocrine and autocrine effects of prolactin in normal tissue and cancer. [provided by RefSeq, Feb 2011] (NCBI Entrez Gene Database, 5618)

Genes (28):
- CUL1 (cullin 1)
- GTF3A (general transcription factor IIIA)
- VAV1 (vav guanine nucleotide exchange factor 1)
- TEC (tec protein tyrosine kinase)
- CISH (cytokine inducible SH2 containing protein)
- BTRC (beta-transducin repeat containing E3 ubiquitin protein ligase)
- FBXW11 (F-box and WD repeat domain containing 11)
- STAT5B (signal transducer and activator of transcription 5B)
- ZAP70 (zeta chain of T cell receptor associated protein kinase 70)
- NEK3 (NIMA related kinase 3)
- STAT5A (signal transducer and activator of transcription 5A)
- GH1 (growth hormone 1)
- RBX1 (ring-box 1)
- GHR (growth hormone receptor)
- VAV2 (vav guanine nucleotide exchange factor 2)
- CREBBP (CREB binding lysine acetyltransferase)
- SKP1 (S-phase kinase associated protein 1)
- PPIA (peptidylprolyl isomerase A)
- SOCS3 (suppressor of cytokine signaling 3)
- SOCS2 (suppressor of cytokine signaling 2)
- JAK2 (Janus kinase 2)
- SH2B1 (SH2B adaptor protein 1)
- PTPN11 (protein tyrosine phosphatase non-receptor type 11)
- HNF4A (hepatocyte nuclear factor 4 alpha)
- PRL (prolactin)
- YWHAZ (tyrosine 3-monooxygenase/tryptophan 5-monooxygenase activation protein zeta)
- YWHAG (tyrosine 3-monooxygenase/tryptophan 5-monooxygenase activation protein gamma)
- UBC (ubiquitin C)

Link: http://www.ncbi.nlm.nih.gov/gene/5618
